Organism: Rattus norvegicus
Source: Rat Genome Database disease ontology annotations
Evidence codes: ISO sequence orthology

Genes annotated directly (3):
- Myh11 (myosin heavy chain 11): ISO from ClinVar PMID:25741868
- Nde1 (nudE neurodevelopment protein 1): ISO from ClinVar PMID:25741868
- Ryr2 (ryanodine receptor 2): ISO from ClinVar PMID:25351510

Disease: Microcephalic Osteodysplastic Primordial Dwarfism, Type III
Identifier: DOID:9003653
Synonyms: microcephalic osteodysplastic primordial dwarfism, Caroline Crachami type; microcephalic osteodysplastic primordial dwarfism, Sicilian fairy type; microcephalic osteodysplastic primordial dwarfism, type 3; MOPD III; osteodysplastic primordial dwarfism, type 3; osteodysplastic primordial dwarfism, type III
Parent terms: is a Microcephalic Osteodysplastic Primordial Dwarfism
